Gene list: amygdala
Species: Homo sapiens
Database: Harmonizome dataset TISSUES Text-mining Tissue Protein Expression Evidence Scores
Description: The one of the four basal ganglia in each cerebral hemisphere that is part of the limbic system and consists of an almond-shaped mass of gray matter in the anterior extremity of the temporal lobe. (BRENDA Tissue and Enzyme Source Ontology, BTO_0001042)
Set type: tissue
Association: protein-tissue associations from automated text-mining of biomedical literature
Measurement: association by text-mining

Genes (565):
FOS, CRH, MEA1, CRHR1, NPY, SLC6A4, NPS, BDNF, CNR1, POMC, HTR1A, OPRM1, TH, OXTR, PDYN, SST, NTS, CCK, CHAT, GAL, CORT, TAC1, NR3C1, PVALB, CREB1,
GRIA1, ESR1, AR, GAD2, CALB1, HCRT, PNOC, CA4, TRH, PENK, UCN, GAD1, OXT, AVP, GRM5, CRHR2, GRIN2B, ACHE, ARC, FOSB, CALB2, TECTA, HTR3A, ESR2, UCN3,
TPH2, GRM1, DBH, NPSR1, ACE, CAMK2G, HSD11B2, OPRL1, GRIK1, DRD2, FAAH, EGR1, NGF, NOL3, TACR1, GRM2, CLOCK, HOMER1, MC4R, MAOA, COMT, CA13, CALCA, GRIN2A, RBFOX3,
MAPT, GNRH1, NR3C2, PTK7, SYP, PNMT, SLC17A6, NPBWR1, AVPR1A, KLK15, RXFP3, GRP, SLC6A2, DAD1, SLC17A7, CARTPT, TPH1, PPP1R9B, RLN3, CYP19A1, PTH2, PER2, GRIA2, CLEC3B, GRM7,
GHRL, APOE, CCKBR, SMUG1, DCX, ADCYAP1, CCKAR, NPW, LEP, GRM8, CA14, LSAMP, TBR1, PYY, FMR1, GABBR1, GFAP, GALR3, UCN2, AGRP, LHX6, ADCY2, EIF2AK3, IRF6, HTN3,
GPHN, PTH2R, TARDBP, FKBP5, PRL, INS, WFS1, OR13H1, SSTR2, LHX5, PRLH, HCRTR1, CGA, DHX9, LEPR, IL1B, TMEM245, CACNA1C, GALR1, CALM2, CALM1, LHX9, CALM3, PCDH17, VIP,
NTSR2, SIM1, GALR2, NKX2-1, SSTR3, NTF3, CDH8, NPBWR2, SCG2, APP, EIF4G2, ADCYAP1R1, SSTR1, HTR2C, JUN, ABAT, PPY, LHB, RIN1, OPRK1, TACR3, PSENEN, CHRNA4, MAP2, PPP1R1B,
EMX1, CA1, EHHADH, MAOB, HDAC9, SLC6A1, CRHBP, MECP2, DECR1, ADRA2A, DLG4, NPFF, RANBP3, NPB, CEACAM6, GLB1, ADRA2B, ZNF227, BCHE, CDKL2, SLC17A8, SLC32A1, PAX6, GDF5, SYN1,
RASGRF1, DRD3, HOMER2, NCAM1, CASP3, LMO3, TRPC5, DRD4, HRH3, NPY5R, ASIC1, LHX2, SLC18A3, PRKG2, MIR137, SV2A, UAP1, PSEN1, DEAF1, SLC30A3, HDC, MARCHF7, IAPP, NPFFR1, RELN,
RNASEH2A, TRIM37, CAMK2B, TRPV1, ABHD11, DNMT1, DRD1, SLC1A2, BAX, RGS2, AVPR1B, NRGN, SLC1A3, ARHGEF9, APBB3, GHSR, SDF4, MMAA, BCS1L, NRSN2, SNCA, NCDN, SRPX2, CALCB, ST8SIA4,
OTP, HTR3B, MCHR1, GALP, NTRK2, GRPR, MAPK3, KCNN3, NGB, MC3R, ADRA2C, ZNF804A, HPCAL4, GRIA3, MAP4, DISC1, NPPA, H3-7, PRKG1, SULT4A1, AGT, H3-3A, H3-3B, NDUFB11, SSTR4,
SERPINA2, WARS1, CNOT2, GCSAM, GCG, CYLD, NTSR1, PORCN, GRM4, NMB, TAP1, FAHD1, STMN1, NRCAM, NSF, MGLL, TSPO, GPR88, MFGE8, PRDM12, CPE, AKT1, CHGB, DYNLRB1, GAP43,
EGR3, TACR2, MIR9-1HG, VGF, CREM, NPY2R, PKD1L2, ZACN, NGFR, HAND2, DNM2, ENO2, KCNA2, PDE10A, DDC, UBA6, ADGRA1, GLUD1, GRIA4, KCNIP1, SESTD1, CDH4, SNED1, PAQR9, GTF2IRD1,
MICAL3, DYNLL2, DHRS9, CDK5, CC2D1B, ZCCHC12, ABCE1, TSPOAP1, TRPC4, DLX5, QRFP, PCDH9, GSX2, PGR, RXFP4, EGR4, RICTOR, OR3A1, HCRTR2, RNF180, CA3, MTOR, SYT13, HSPA4, GPR61,
ARL6IP5, GPR50, PALMD, ACD, DLK2, MARCKS, SCGN, PPP1R14C, NLGN1, HRH1, GPR55, DBI, SLC6A3, CALY, GLP1R, NTRK3, SOD2, TRPC1, PKIA, DBX1, ACP4, NCOA1, THRA, GLUD2, ISL1,
PTGS2, PCDH1, CACNA1E, PCLO, PGLYRP3, COX5A, FAN1, FEV, NRAP, DNTT, NRG1, NUCB2, GPR101, DCLK1, PHF1, PAQR6, GRIN1, GHRH, PRDM8, SERPINA6, MAPK8IP3, GLS2, DOK5, ACTB, KCNJ2,
ADORA2A, B4GALNT2, EPHB3, AHSG, SRR, DNAH8, ADORA1, CAMK2A, ATP6V0C, SYT4, NAPEPLD, DNM1, NCSTN, CADPS2, PDE4A, IL1R1, EPHA4, CHGA, NLE1, RPIA, MEGF11, PER1, HK1, GLUL, ACTG1,
MLNR, REN, MAPK14, PRLR, CDH7, PTPN5, PRDM6, FYN, KCNQ2, TXNL4B, RGS4, ATOX1, ARRB2, TNF, IER5, DNMT3B, GABRB3, PMCH, NPTX2, PCDH10, CSPG5, RXFP1, MAP6, GUCY2C, PCDH8,
EXOC6B, L1CAM, NPR1, KCNH4, MAS1, AHI1, NLGN2, GRN, FOXP2, MGP, RD3, RIMS3, GRID1, BACE1, SLC1A1, RAB26, TRHR, SUB1, CDH19, HCN1, PRKCD, PDE2A, GNPTAB, DSE, SLC6A11,
IL6, LRBA, TXNDC9, SNCG, SLITRK5, PAQR5, ARPP21, SLC6A16, PLAT, GNA14, KCNMA1, LARS1, IGF1, FGF2, NAA10, ABLIM1, IGKV1-17, CPD, NOS1, MGAM, TRHDE, SP6, GSR, NEUROD2, HAP1,
SPTA1, FAT1, KCNJ16, CARD16, MRI1, KCNJ10, AKR7A3, RNF112, PRSS21, LTBP4, PTBP1, ID4, NR2F2, FXYD1, KISS1, RNASE2, APEH, OGA, LTBP3, SSTR5, LTBP2, LTBP1, TRPC7, SPATA13, ID2,
VRK2, CHRFAM7A, P2RX1, UTS2R, GJB1, AGA, WIPF3, LIM2, MEIS1, FXYD6, NENF, RPS19, RESP18, PTPRN2, CAMKK2, REM2, PRLHR, GPR6, KCNJ12, KCNJ14, NPFFR2, EIF4G1, NR4A1, NPPC, SCRT1,
DES, RBP1, CPB2, UTS2, IARS1, FZD3, PYGB, PYGL, PYGM, MSH4, DLST, MYBPC1, DNASE1L3, IGFBP1, CPA6
